Gene set: PANC0203 PANCREAS TenPx42
Species: Homo sapiens
Database: Enrichr library CCLE Proteomics 2020
Set type: proteins with high abundance in a cell line or tissue by mass spectrometry
Resource: https://portals.broadinstitute.org/ccle

Genes (611):
ACAD10, CCNL1, YIPF4, ETFA, FASTKD4, CPSF3, MAB21L4, SMDT1, TOMM20, GPRC5A, SERPINA1, MRPL35, TLCD4, CCDC61, USP36, RBMXL1, PLEKHG3, MBOAT2, THOC5, PADI1, DCAF8, ITPRID2, RPUSD4, MLYCD, C1orf53,
SLC44A1, CDNF, SLC30A9, CYB5B, PCDH1, ALPG, UQCC3, MRPS27, ZNF536, TOR1AIP2, LRBA, IMMT, MPV17L2, SYMPK, SLC25A46, FARP2, COQ6, IDNK, CLIC3, LAMTOR5, GTPBP8, MED12, ATP13A3, SLC37A2, PLSCR1,
LIMA1, IVD, RPS6KC1, SPCS1, NEMP2, DCAKD, LRRC8A, SUDS3, STX18, BCKDHB, MPP7, EXOC3, DIPK1A, TSPAN1, PTPMT1, GAA, FLRT3, DCXR, PEX2, STK16, MED16, OMA1, TXNRD2, NFXL1, PPARG,
NLRC5, SURF1, C1orf116, NSUN3, TRAPPC9, MRPL2, BRWD3, ANPEP, RHOT2, RASEF, MBTD1, H3-3A, FGFR1OP2, IGFBP6, LY75, TBC1D10A, UNC93B1, ARV1, MRPL48, ISOC2, MYO19, IL15RA, SP110, SPNS1, KLK6,
MED13L, ERGIC2, TMCC3, MAN2B2, ST3GAL2, ATP6AP1, DYNLL2, DHX35, SFXN1, RARRES1, CCDC90B, LDHD, CNNM4, TST, L2HGDH, EPHA6, MGME1, MTFP1, MUL1, GCC2, CDK7, ALOX5, ACBD4, ZDHHC3, CLDN7,
GTF3C4, MRPL18, HAPLN1, MRPL9, EMB, C1RL, ACOX1, SPTLC1, NDUFAB1, INPP4A, PLEC, LSG1, PPA2, PARL, PSG1, ITGBL1, COQ5, KAT2A, ACSF3, FREM1, ANXA9, PPM1L, KLK10, COG5, IBA57,
LRRN4, GDE1, REPIN1, TMEM45B, DAP3, DMAC2L, METTL15, DNAH9, MILR1, TRIM56, CTDSPL2, ABHD10, BCKDHA, SCAMP1, APLP2, MALSU1, MCCC1, COL17A1, PCNX3, STX4, BPTF, MRPL40, MRPL45, TVP23C, DERL1,
CTAGE1, ATF7IP2, GOLGB1, ATP6V1B1, RHOF, ALPK3, INF2, CFH, BICDL2, CD14, RAB14, MTA3, CTR9, VSIG2, PCBD2, UNC13D, PCDHGB3, TRHDE, MRPL20, FAHD1, NR2F6, TEAD2, ERBB3, RAB1B, MORC2,
COP1, HERC2, HERPUD2, TACSTD2, SPTLC2, FAM111A, UBAC2, ADAM8, C3, TMEM14C, MIEF1, RNF139, TRIM14, YRDC, APOBEC3F, SLC66A2, LAMTOR3, MYRF, KIF13A, RAB11A, AQR, POLR3H, ORMDL2, BSPRY, CANT1,
FKRP, SLC75A1, SPINT1, ZDHHC13, SLC37A1, TIMP3, MRPL4, ECT2, ATP9B, ST14, OCIAD1, POLG2, SLC2A5, CNIH4, ITGB7, SPINT2, IGF2BP2, MET, MACROH2A1, ITGA6, GHITM, ATAD1, RIF1, VEZT, MFSD6,
HTATIP2, CDK5RAP1, ANO6, KAT5, ENGASE, SUCO, RBFA, TAPBPL, SLC38A7, IFI27L2, COX15, TAF5L, PHF2, DARS2, MED27, H1-0, ETFBKMT, SUMO1, CSNK1G3, ATP6AP2, LETM1, JADE2, RALGAPA2, GPR39, TFB1M,
TMEM175, MRPL28, MUC16, TNFAIP1, ALDH3B1, ACP2, ZFC3H1, ADCK1, RGPD5, MCRS1, OPA1, TSPO, ITGB6, CSNK1D, GTF3C3, RBM25, FKBP8, LGALS3BP, KRTCAP3, TLE3, ACBD3, CXCL6, DGUOK, IFT140, HEXA,
MRPL39, MRPL47, MRPL21, RAB11B, MAN1A2, RPTOR, COQ9, TMEM223, PSCA, CST7, MTX1, EHHADH, PMPCB, ERG28, SLC39A11, ADGRF1, MECR, TBP, CCDC97, PEX26, LIF, PLPP2, CAMK2G, MTPAP, TMEM186,
SERPINB5, TARBP1, OAS1, CLDN6, CDK11A, RAB1A, LMTK2, PPIP5K1, DTX2, HSCB, AGO3, CTSH, ITPRIPL2, STK11IP, GSTK1, TM9SF3, MUC4, MUC1, KRAS, RFFL, SPTBN2, PSEN1, LTBP2, PFKFB4, CORO2A,
EBAG9, LPCAT4, PIGG, RINT1, SDCBP2, B3GNT3, MRPS18A, YARS2, SETDB1, CHD2, CYC1, RMDN1, GFM2, ESRP1, TTC7A, VMA22, HDHD5, SUPT7L, FBXO28, BRCC3, ZC3H18, QSOX1, STING1, SLC35A1, AFG2B,
LENG8, SFSWAP, TMEM134, CD37, TMED4, GALNT12, FBXO38, RXRG, SELENOW, MRPL38, DNAJC11, BTBD2, PDILT, DCAF5, ALKBH1, SNRPA, BLTP1, MRPL22, PTGR3, PEX13, ZDHHC9, SF3B3, SFXN2, EPS8, FAM3C,
ALPP, APOOL, CCNK, AOC1, VPS13D, GFM1, SCAMP2, CHD4, TMEM126A, MRPL27, IARS2, STS, KIF24, ADAM22, LAMTOR2, RASA1, GPD2, ITGB4, COQ7, MTREX, H1-5, TMEM41A, CNNM3, DKK1, TMEM128,
LYPD3, SAYSD1, HDHD3, KSR2, KCNN4, SLC25A17, UBE2E3, ZER1, SERPINB7, ECSIT, PYROXD2, MANSC1, MICU1, PMP2, TACO1, CEACAM6, GALNT3, MRPL15, ALPK1, SYTL2, KLF5, PDK2, SP140L, ATP11B, PRPF31,
S100P, FAR1, ATXN7L2, LAMTOR1, CEACAM5, TMEM209, MYPOP, NBEA, CDC73, CYFIP1, SLAMF7, MED13, VILL, LRP5, SERINC5, TAF6L, CST6, FRRS1, MTIF2, HGSNAT, MPP3, PSG9, OXA1L, FAM120A, MRPL44,
TICAM2, MRRF, MED17, RAB11FIP1, SOX11, MRPL37, H3C1, SDHC, GRPEL1, TMC6, TRMT1L, AGPAT3, C6orf136, GDAP1, POF1B, ADPGK, MFN2, LFNG, ELF3, RPLP0, CEACAM1, ABCC3, MIOS, RNF145, ETFB,
FAM20B, MRPS30, D2HGDH, VSIR, SPG11, TMEM238, CYP4F12, TMC4, ZBTB41, DTX3L, BMS1, NBL1, NLRX1, AKAP1, FAM162A, NUBPL, LIN9, GTPBP3, PEX11B, ATP6V0C, MOB4, TMEM106B, TK2, GOLGA5, TMUB2,
WDR89, KIF20B, EFNA5, PCDHGB5, MINDY2, CHMP6, FABP4, SPRR3, GTPBP10, MGAT3, MCU, AGO2, SNX22, ADGRG6, WFDC2, SREBF2, CERS2, PARP9, CIB1, TMBIM1, DHX9, LAMP5, HPS4, TEFM, CNOT2,
A2ML1, TOMM22, SPG7, MRPL24, SCCPDH, PDPR, LCN2, LPCAT2, EPS8L1, ILDR2, SPOP, SGPL1, ATP9A, B3GNT2, AP1AR, SLC25A19, HYCC2, SCFD2, AMIGO2, ZNF654, SLMAP, PRSS8, DCAF8L2, HMGCL, SLC38A10,
PPL, PMPCA, MRPL51, EREG, OGDH, CDK10, VAMP8, MICOS10, IL17RC, ATRN, MRPS9, SNAPC2, STIM1, THG1L, TMX3, GLRX5, MAIP1, NBAS, MRPL57, GOLGA2, EVPL, HADHA, KISS1, ACSF2, CDC50B,
MED24, SPATA20, GOLGA7, AP1M2, ARHGAP27, TMEM63A, RECQL5, SNRPD1, MRPL3, MRPL32, COL13A1
